# iron-sulfur cluster export from the mitochondrion

Organism: Mus musculus
Source: Gene Ontology annotations
Aspect: biological process
Evidence codes: IEA electronic annotation; ISO sequence orthology; ISS sequence or structural similarity

The directed movement of iron sulfur clusters from inside the mitochondrion into the cytosol by crossing the inner mitochondrial membrane.

Genes annotated directly (1):
- Abcb7 (ATP-binding cassette, sub-family B member 7): involved in, ISS; IEA; ISO

Identifier: GO:0140466
Parent terms: is a iron-sulfur cluster transmembrane transport
